Organism: Macaca mulatta
Source: Gene Ontology annotations
Aspect: molecular function
Evidence codes: IBA biological aspect of ancestor; IEA electronic annotation

Genes annotated directly (7):
- A0A5F7ZV16: enables, IBA; IEA
- PTPN11 (protein tyrosine phosphatase non-receptor type 11): enables, IEA
- VIP (vasoactive intestinal peptide): enables, IBA; IEA
- CCK (cholecystokinin): enables, IEA
- PTH (parathyroid hormone): enables, IEA
- GHRH (growth hormone releasing hormone): enables, IBA
- PTHLH (parathyroid hormone like hormone): enables, IEA; IBA

Further genes annotated to more specific terms (10):
- PSMC5 (proteasome 26S subunit, ATPase 5)
- GPHB5 (glycoprotein hormone subunit beta 5)
- UCN2 (urocortin 2)
- GNAO1 (G protein subunit alpha o1)
- GNRH1 (gonadotropin releasing hormone 1)
- A0A5F7ZY49
- GPHA2 (glycoprotein hormone subunit alpha 2)
- CRH (corticotropin releasing hormone)
- UCN (urocortin)
- GNRH2 (gonadotropin releasing hormone 2)

GO term: peptide hormone receptor binding
Binding to a receptor for a peptide hormone.
Identifier: GO:0051428
Synonyms: polypeptide hormone receptor binding
Parent terms: is a hormone receptor binding
Child terms with annotated genes: gonadotropin-releasing hormone receptor binding (2); thyrotropin-releasing hormone receptor binding (3); corticotropin-releasing hormone receptor binding (5)
